negative regulation of somatostatin secretion
Macaca mulatta, Gene Ontology annotations

Any process that decreases the rate, frequency, extent of the regulated release of somatostatin from secretory granules in the D cells of the pancreas.

Identifier: GO:0090275
Parent terms: is a regulation of somatostatin secretion; is a negative regulation of peptide hormone secretion
Regulates: negatively regulates somatostatin secretion
Aspect: biological process
Evidence codes: IEA electronic annotation

Genes annotated directly (1):
- FFAR4 (free fatty acid receptor 4): involved in, IEA
